# ZFP3 (ZFP3 zinc finger protein)

Organism: Homo sapiens
Source: ChEA3 tissue library, heart
Content: genes co-expressed with the factor in samples of this tissue

Co-expressed genes (300):
ZNF41, ZNF181, ATE1, LDLRAD4, SFMBT1, PPP2R3A, DPY19L2, OPA1, RAB9B, ZNF559, ANK2, ZNF662, CASQ2, PPP2R5C, FILIP1, PIP5K1B, SORBS2, TSPAN12, MEF2A, TRMT9B, AKAP6, NNT, B3GALNT1, ADAM23, TCAIM,
SETDB2, NR3C2, KRABD2, FRMD5, DENND1B, PAIP2B, NDUFS1, EXOC6B, CCSER2, PHLDB2, PLD1, PIK3R1, KATNAL1, PTPN20, SOS2, RP11-849F2.7, CCDC91, TSPYL5, GABRA4, EXOG, FGF12, PARM1, PTGR3, ZNF17, UBR3,
ZNF780B, UBR1, INPP4B, TBC1D4, ZNF248, MITF, CTNNA3, ZNF615, MYOM1, TMEM170B, LIN7A, AF186192.5, PLCL2, QTMAN, FBXO3, LNX2, DPY19L2P1, CLK4, AKAP19, AFG1L, TUBE1, AMD1P3, FASTKD2, VWA8, FRY,
ABCD3, RCOR3, RNF19A, RRAGD, PRKAA2, ZNF585B, ZYG11B, LNPEP, ZC3H12C, DNAAF9, GAS2, PTPN21, CIPC, USP46, AC013461.1, NIBAN1, DNAJC27, PXMP4, FBXW7, ATP8A1, PLEKHF2, RASSF9, PGAP4, FASTKD1, ARMC2,
ZNF132, PDLIM5, POPDC1, PCGF5, ALS2, LYRM7, SGCB, NIPSNAP2, VPS36, PPARGC1A, CHRM2, TAF9B, APPL1, NLGN1, THSD4, RIC8B, TNNI3K, FBXL3, MTUS1, LPP, NHLRC2, RASAL2, PCCA, STK33, LMOD3,
MAN1A2P1, GSAP, QRSL1, PPP1CB, PPP1R3B, SLC25A40, LRRC39, TMEM67, CPEB3, SLK, ZNF542P, EPM2AIP1, CCDC121, SNX13, C3orf70, RALGPS1, APOOL, ESRRG, KCNA4, SMARCA2, MFN1, TMLHE, KPNA4, MTMR9, JAK2,
GZF1, POF1B, COBL, OXR1, TLL2, TRIM69, BIVM, FGF1, LONP2, NFIA, STRN, RNF144A, SLC25A46, FBXL17, VPS8, ZNF619, COL21A1, AP5M1, PLCXD3, PLCL1, HOMER1, LCLAT1, KLHL7, CYP39A1, DIS3L,
PLN, FCHSD2, SYCP2, GTF2IRD2B, BRD10, MSRB3, FAABTP, MMUT, SPHKAP, NCOA2, SLC27A6, PPP1R12B, RNF150, SAR1B, DYRK1A, GASK1B, RMDN1, NUBPL, CACNB2, ADAM1B, MYLK3, ZNF33A, MPDZ, ITGA9, NDUFAF6,
PCM1, JAZF1, CBR4, BICRAL, MTHFD2L, TMX4, RBL2, ZNF25, HECW2, PGR, GCFC2, STAM2, EPM2A, ZNF684, FNIP1, SLAIN2, APC, MRPS30, PPARA, USP13, NFIB, GNPDA2, FPGT, HEMK2, DMD,
COG5, KLHL24, LYRM2, KLF12, DPP8, ZMYND11, ZNF546, KBTBD12, GLRB, FSD2, ACADSB, RHOQ, CPNE3, PPP1R9A, VEZF1, ZNF704, MPP7, AVPR1A, MLIP, NPY6RP, SPG11, SPIRE1, HSDL2, NEBL, ITSN2,
KY, FCHO2, IBTK, C9orf72, PHF10, TARS3, ZNF304, PLCB4, PTGR2, ARHGEF9, KLHL3, DPY19L1P1, TOMM70, PPARGC1B, KAT6B, EPC2, CUL4A, SVIL, SEPSECS, PDIK1L, GUCY1A2, FBXO40, ARHGAP5, AGO4, MAPDA,
TTC21B, ZNF44, EFCAB7, PRKAR1A, MGAT5, CUL5, ARK2N, KCTD9, PSD3, NR3C1, TRMT13, GPRIN3, NR2C2, OXCT1, PPP1R3C, ZEB2, POPDC3, CHCHD3, PKDREJ, ARL14EP, KTN1, DRC3, DDX60, LPAR3, EFHC2
